Organism: Homo sapiens
Source: Harmonizome dataset HuBMAP ASCT+B Annotations
Set type: cell type
Association: gene-cell type associations from curated genetic association studies
Measurement: association by various assays and literature curation

Genes (9):
- ACKR4 (atypical chemokine receptor 4)
- CAV1 (caveolin 1)
- MARCO (macrophage receptor with collagenous structure)
- MFAP4 (microfibril associated protein 4)
- NT5E (5'-nucleotidase ecto)
- NUDT4 (nudix hydrolase 4)
- PECAM1 (platelet and endothelial cell adhesion molecule 1)
- PTPRC (protein tyrosine phosphatase receptor type C)
- TNFRSF9 (TNF receptor superfamily member 9)

Set: Lymph node_CT1_Endothelial Cell of Lymphatic Vessel
Link: http://purl.obolibrary.org/obo/CL_0002138
